# ASCL2 (achaete-scute family bHLH transcription factor 2)

Organism: Homo sapiens
Source: TransmiR v3, ChIP-seq

Level 1: binding at a predicted promoter (28):
- hsa-mir-10396a
- hsa-mir-10396b
- hsa-mir-10401
- hsa-mir-12121
- hsa-mir-12136
- hsa-mir-1231
- hsa-mir-1301
- hsa-mir-1302-10
- hsa-mir-1302-3
- hsa-mir-1538
- hsa-mir-191
- hsa-mir-1910
- hsa-mir-3648-1
- hsa-mir-3648-2
- hsa-mir-425
- hsa-mir-4444-1
- hsa-mir-4681
- hsa-mir-5191
- hsa-mir-580
- hsa-mir-587
- hsa-mir-661
- hsa-mir-6724-1
- hsa-mir-6724-2
- hsa-mir-6724-3
- hsa-mir-6724-4
- hsa-mir-6753
- hsa-mir-6859-2
- hsa-mir-6863

Level 2: binding at a promoter supported by high-throughput data (13):
hsa-mir-4485, hsa-mir-3680-1, hsa-mir-6859-3, hsa-mir-5001, hsa-mir-1302-11, hsa-mir-4304, hsa-mir-6827, hsa-mir-6810, hsa-mir-4647, hsa-mir-5000, hsa-mir-4782, hsa-mir-6869, hsa-mir-6818
